# polyprenol biosynthetic process

Organism: Caenorhabditis elegans
Source: Gene Ontology annotations
Aspect: biological process
Evidence codes: IBA biological aspect of ancestor

The chemical reactions and pathways resulting in the formation of polyprenols, prenols with more than 4 isoprenoid residues, which may be all-trans, or a mixture of cis and trans.

Genes annotated directly (1):
- T01G1.4 (Alkyl transferase): involved in, IBA

Identifier: GO:0016094
Synonyms: polyprenol anabolism; polyprenol biosynthesis; polyprenol formation; polyprenol synthesis
Parent terms: is a isoprenoid biosynthetic process; is a polyprenol metabolic process; is a alcohol biosynthetic process
